# 3-methylbutanoyl-CoA dehydrogenase activity

Organism: Homo sapiens
Source: Gene Ontology annotations
Aspect: molecular function
Evidence codes: IBA biological aspect of ancestor; IDA direct assay; IEA electronic annotation; ISS sequence or structural similarity; TAS traceable author statement

Catalysis of the reaction: 3-methylbutanoyl-CoA + H+ + oxidized [electron-transfer flavoprotein] = 3-methyl-(2E)-butenoyl-CoA + reduced [electron-transfer flavoprotein].

Genes annotated directly (1):
- IVD (isovaleryl-CoA dehydrogenase): enables, TAS PMID:3446585; IDA (occurs in liver) PMID:3597357; IDA PMID:7640268; TAS; 3 more

Identifier: GO:0008470
Synonyms: isovaleryl-CoA dehydrogenase activity
Parent terms: is a short-chain fatty acyl-CoA dehydrogenase activity
